Organism: Xenopus laevis
Source: Gene Ontology annotations
Aspect: biological process
Evidence codes: IEA electronic annotation

Genes annotated directly (1):
- dctpp1.L: acts upstream of or within, IEA

GO term: dCTP catabolic process
The chemical reactions and pathways resulting in the breakdown of dCTP, deoxycytidine triphosphate.
Identifier: GO:0006253
Synonyms: dCTP breakdown; dCTP catabolism; dCTP degradation
Parent terms: is a deoxyribonucleoside triphosphate catabolic process; is a pyrimidine deoxyribonucleoside triphosphate catabolic process; is a pyrimidine deoxyribonucleotide catabolic process; is a dCTP metabolic process
